GO term: pyruvate transmembrane transporter activity
Species: Schizosaccharomyces pombe
Database: Gene Ontology annotations
Description: Enables the transfer of pyruvate, 2-oxopropanoate, from one side of a membrane to the other.
Identifier: GO:0050833
Parent terms: is a monocarboxylic acid transmembrane transporter activity
Aspect: molecular function
Evidence codes: IBA biological aspect of ancestor

Genes annotated directly (2):
- mpc2 (pyruvate transmembrane transporter Mpc2): enables, IBA
- mpc1 (protein mpc1): enables, IBA
